# Adenocarcinoma Of Esophagus

Organism: Homo sapiens
Source: Comparative Toxicogenomics Database

Marker or mechanism genes (14):
- ARID1A (AT-rich interaction domain 1A): PMID 23525077
- BARX1 (BARX homeobox 1): PMID 24121790
- CDKN2A (cyclin dependent kinase inhibitor 2A): PMID 23525077
- CRTC1 (CREB regulated transcription coactivator 1): PMID 24121790
- DOCK2 (dedicator of cytokinesis 2): PMID 23525077
- ELMO1 (engulfment and cell motility 1): PMID 23525077
- FOXP1 (forkhead box P1): PMID 24121790
- NELL1 (neural EGFL like 1): PMID 17452981
- PIK3CA (phosphatidylinositol-4,5-bisphosphate 3-kinase catalytic subunit alpha): PMID 23525077
- PTGS2 (prostaglandin-endoperoxide synthase 2): PMID 12507933
- SMAD4 (SMAD family member 4): PMID 23525077, 24952744
- SPART (spartin): PMID 23525077
- TLR4 (toll like receptor 4): PMID 23525077
- TP53 (tumor protein p53): PMID 23525077

Identifier: MESH:C562730
